# response to ethylene (GO:0009723)

Organism: Arabidopsis thaliana
Source: miEAA, GO Annotations indirect mature

microRNAs (1):
ath-miR159a
